GO term: cytotoxic T cell differentiation
Species: Mus musculus
Database: Gene Ontology annotations
Description: The process in which a relatively unspecialized T cell acquires specialized features of a cytotoxic T cell.
Identifier: GO:0045065
Synonyms: cytotoxic T lymphocyte selection; cytotoxic T-cell selection; cytotoxic T-lymphocyte selection
Parent terms: is a T cell differentiation
Aspect: biological process
Evidence codes: IBA biological aspect of ancestor; IMP mutant phenotype

Genes annotated directly (1):
- Cd8a (CD8 subunit alpha): acts upstream of or within, IMP PMID:1673361 | involved in, IBA
